Disease: central nervous system lymphoma
Species: Homo sapiens
Database: Alliance of Genome Resources disease annotations
Description: A hematologic cancer that has material basis in lymphoma located in central nervous system.
Identifier: DOID:3234
Synonyms: microglioma; PCNSL; primary central nervous system lymphoma; primary CNS lymphoma
Parent terms: is a lymphoma; is a central nervous system hematologic cancer
Evidence codes: IAGP association of genotype and phenotype; IMP mutant phenotype

Associated genes (4):
- MYD88 (MYD88 innate immune signal transduction adaptor): implicated, IAGP PMID:28619981
- BTK (Bruton tyrosine kinase): implicated, IMP PMID:28552327
- CD79B (CD79b molecule): implicated, IAGP PMID:28619981
- IL10 (interleukin 10): implicated, IAGP PMID:22628023
